Organism: Bos taurus
Source: Gene Ontology annotations
Aspect: biological process
Evidence codes: IBA biological aspect of ancestor; IEA electronic annotation; ISS sequence or structural similarity

Genes annotated directly (5):
- BOLA-DMB (major histocompatibility complex, class II, DM beta): involved in, IEA
- BOLA-DRA (major histocompatibility complex, class II, DR alpha): involved in, IEA
- CTSS (cathepsin S): involved in, IEA; ISS
- LGMN (legumain): involved in, IEA; ISS
- PIKFYVE (phosphoinositide kinase, FYVE-type zinc finger containing): involved in, IEA

Genes annotated directly: involved in, IBA (9):
A0A3Q1LT19 B2M BOLA-DOA BOLA-DQA2 BOLA-DQB1 BOLA-DRB2 BOLA-DRB3 F1MUR8 G5E5T5

GO term: antigen processing and presentation of exogenous peptide antigen via MHC class II
The process in which an antigen-presenting cell expresses a peptide antigen of exogenous origin on its cell surface in association with an MHC class II protein complex. The peptide antigen is typically, but not always, processed from a whole protein.
Identifier: GO:0019886
Synonyms: exogenous peptide antigen processing and presentation via MHC class II
Parent terms: is a antigen processing and presentation of exogenous peptide antigen; is a antigen processing and presentation of peptide antigen via MHC class II
